mmu00670 One carbon pool by folate
Mus musculus, miEAA, miRWalk Pathways mature

microRNAs (3):
- mmu-miR-124-3p
- mmu-miR-362-5p
- mmu-miR-30e-5p
